Organism: Homo sapiens
Source: Harmonizome dataset HPA Tissue Protein Expression Profiles
Set type: tissue
Association: protein-tissue associations by differential expression of protein across tissues
Measurement: protein expression by immunohistochemistry

High expression (1518):
RPL12, TTYH3, SLC5A10, C1orf162, CCDC32, SELENOK, DNAJB12, FOXC1, NOXA1, CARMIL3, MARVELD3, RGS16, MFSD2A, TBPL2, FAF1, SLC11A2, CD59, SCHIP1, VASN, ASIC3, GJB5, SLC25A3, ANKS4B, PHACTR4, ALG5,
ULK4, CCDC14, NIBAN1, MYRIP, TSPAN4, ATP6AP2, CIPC, DDIT4L, TDRD10, TMED5, PPP1R15B, SPARCL1, DNMT3L, MPI, ODC1, FGF3, ACD, NELL1, METTL8, OPHN1, IARS1, SLC14A2, FBXW10B, ACSM5, SLC9A1,
PRPSAP2, UXS1, CHIA, SLC2A7, ADAMTS19, BPIFB2, CST5, LPO, PRR27, CA6, PRR4, CST2, BPIFA2, HACD4, NAP1L2, POLB, EFR3B, ANO1, SULF2, VMA21, DMBX1, SEC62, ANGEL2, CPN1, STATH,
SMR3A, PMM2, CD55, COX15, DOP1B, GLIS3, LRPAP1, MACF1, COPE, SNX5, GLIPR1, ACTG1P4, AMY1C, AMY2A, AMY1A, RPS23, CRK, ZG16B, ATP2B2, BMERB1, PRIM1, ZHX2, PDE8A, SERPINB12, ADAMTS14,
FRMD4A, PHLDA1, ZCCHC9, CST4, BARX2, PAK6-AS1, FAM91A1, NLRP5, KLK13, PTOV1, DIAPH2, PPP1CC, RTKN, CST1, C10orf53, SYTL1, EXTL3, B3GALNT1, CD164L2, GPC5, MUC7, EPM2A, CCM2L, PLVAP, CALML5,
NHS, SH3RF2, KCNE3, ETNPPL, TC2N, FDCSP, OTULINL, CLIC3, PRRG1, SMG7, OPRPN, ARF6, ALAD, TFPT, BHLHA15, PAK6, STIM1, SOWAHD, H2AZ2, KANK2, PLPP3, TTBK1, STRA13, LRRN4, IFNG,
AKR1A1, SND1, DYNLT2, FPGS, OR51E1, WAC, FAM3B, LGR4, CRACR2A, EIF4EBP1, SH2B2, RBMS3, GNG7, MMP24, EPHA2, KIF4B, KIF4A, METTL22, FUT8, CST3, AP1AR, TSPAN19, YARS2, AZGP1, CAPN10,
LOC100128398, ARFIP2, TRAPPC6A, SSR4, LINGO4, AGRP, FAHD2B, RFX7, KAT2B, SGTB, SEC61B, DEPDC1B, PIP, KLK11, TRAPPC14, SMIM1, RUSF1, RPN1, TAF4B, GOLGA2, CTSO, ZNF641, USP7, NAT9, C2orf81,
LRRIQ3, URGCP, TPD52L1, RAB27B, PLCL2, NBEAL2, BORCS8, ATP1A4, DENND10, BEND5, GNB1, GNB3, GNB2, SEC63, LFNG, CCN5, LRRC10, TSLIG1, CCDC88B, ARL4D, SETD6, RPS6KA1, DUSP11, DDX60L, PDE12,
GRID2, ZNF527, HPS4, RECQL4, ALAS2, RCN1, IL18BP, AQP5, MMP3, CIB1, ZNF101, GKN2, CABLES2, CCDC80, TMCC1, FAABTP, AMELX, AMELY, RPS3, FNIP2, TOMM6, KRAS, LONP2, GSDME, OXR1,
NAT16, PDZD8, IFNL2, PCYOX1, FLJ22184, TMEM116, KCNJ5-AS1, RASGRP2, P2RY13, PRODH2, PSMB11, SOX10, ISM1, PCED1B, PEX3, DNAJB8, ERICH4, C22orf15, SPAG6, FURIN, ADCY3, CLMB, SRGN, PAIP2B, N4BP2L1,
PRSS48, MT-CO3, HSPA12B, HES2, GDAP2, KCNK10, AGFG2, ARFGAP3, PPP1R3E, RNF152, ZNF248, RPS29, CRISP3, NDRG2, WDR59, ZFAND5, HCFC1R1, EIF2D, COMMD3-BMI1, TBC1D28, CALHM6, ATAT1, CEACAM1, OPALIN, EPGN,
NF1, ENAM, TMPRSS11B, CDK19, SPRED2, ZNF214, ELOVL1, RUNX2, ABLIM3, PTGES2, LOXL3, CYREN, SLC67A2, MPEG1, CRYBG2, AVPR2, SLC5A5, HTATIP2, EFNA1, TFAP2B, NHLH2, BOD1, BOD1L2, C11orf86, TMCO4,
HELZ2, KIF21A, SYNJ2, RRH, PAPOLB, GMCL1, CGNL1, ARHGAP42, CEACAM3, ZNF766, PCOLCE2, CCDC198, LYLDT1, URB1-DT, CLDN10, FCRL1, B3GALT2, WDR24, CCDC17, PADI2, CHD3, PLD6, SIX2, SHANK1, PBDC1,
FANCB, DOCK9, SFRP1, CPNE8, LOC100996342, FIRRM, CPT1A, CPD, GOLGA7, GOLGA7B, GABARAPL1, BCAR1, TMEM38A, B3GALNT2, LTF, BSPH1, TMEM18, GTF2A1, WIPF2, CTAGE9, MIA2, APRG1, TAFA5, CNPY3, CNTN4,
MAPKAPK5, RBM41, ARPP21, ZNF385A, PHGDH, BRS3, CASP4, GTF3A, MED13L, C5, TBC1D22A, GABRB1, GSTCD, MCFD2, PP12613, CXorf66, TMEM132A, TEDC2, PGAP2, MDK, FXYD1, SLC5A3, TNMD, IL15RA, CASD1,
SGPP1, ELL2, GPHN, SLC31A2, HSD17B13, AMN1, ATP6V1G1, IRF1, NUDCD2, ZNF121, LINC03124, CDRT15P3, TNFAIP1, ASPH, FAM107A, SEC14L5, PYGB, RHPN2, NDUFC1, SHROOM2, ST6GALNAC4, TTC31, ARPIN, LRTM1, RTN4IP1,
APCDD1, NPY4R, TJP2, HECTD1, LRCH1, WNK3, GORASP1, LARS1, IFI6, EVI2B, HENMT1, ATP5MGL, ATP5MG, CARF, EIF2B5, PGRMC2, REV1, CFTR, CALCRL, GRSF1, TAS1R3, TMEM243, CPA5, JMJD4, ABR,
SIX1, SSX7, SSX5, SSX3, SSX1, ARHGAP31, NXPE4, DENND5A, SECISBP2, TRAF4, DPP4, WNK2, POU2F3, DCTN4, TNKS, SOX2, RDX, RPL23A, SEC22A, HADHB, FOXS1, EPN3, CHADL, COPS6, CNTLN,
BDKRB1, PLA2G12A, GEM, GOLPH3, TMEM212, MYF5, DISC1, IRAK4, CCKAR, PCDH8, PIK3AP1, DBI, DUOXA2, NIT2, NFIC, KLC3, GSN, RAB3D, RAB9A, SNU13, PRR11, IRAK3, CCR4, VGF, PCYT1B,
PCARE, RABIF, CTAGE8, LRAT, MEF2A, SLC46A3, SOAT1, SLC16A6, FRMD4B, C14orf39, OSBPL7, ADGRA2, ATP6V1B1, ATPAF1, CADM1, RETREG3, TMEM92, MED26, FAM43B, KCNE1, BPNT1, TFCP2L1, DNAJC1, ATXN7L3, AKAP9,
C21orf91, MEIS1, PSEN1, CHRNA7, TMEM59L, IKZF4, C2orf66, POLR2J2, POLR2J3, POLR2J, STK35, SMDT1, RAB9B, C1orf226, C11orf91, OSM, GNG2, COL13A1, DSN1, AGBL3, LMNTD2, MARF1, SH3GL1, LOXL4, ADGRL1,
SNX25, EPCIP, FAHD2A, ST6GAL2, ARHGAP26, RPS16, LRRC74A, XRRA1, PAPSS1, LOC102724536, ITIH3, FHDC1, ERP44, RAB19, SIX6, COLCA1, FOXJ2, STRIP2, GLB1L3, VASH2, PKIA, TMIGD2, SRRM4, DOK4, GMPPA,
TIMM9, CMC4, ETNK2, KCTD19, TMC1, PRKD3, CARD6, RPLP0, PTPMT1, TSLIG3A, SLC24A2, PPP1R35, KRT17, SNX9, WDR19, RPN2, TP53INP1, MCCD1, PRKAR1A, ASB10, ASB5, LNX2, MAGI2, TMED10, NOTUM,
CCDC6, SNAI2, SF3B5, BCDIN3D, DNAJC21, AAR2, CLMN, SYNGR2, ENSA, RET, CLCN3, ASZ1, DHX34, CCDC149, RASAL1, CAPS2, ATP6V1G2, AP1M1, RPL19, KCNN3, CENPE, NXF3, DBN1, AKR1E2, APIP,
USP18, GMPPB, TYMP, ZNF619, KRT74, METTL26, GBGT1, TKT, UBALD2, ELAPOR1, SMCO4, ACTR3C, BTBD9, ZC3H12C, DNAJC27, DENND11, ZKSCAN1, SLC12A2, LIMCH1, RAD23A, SELENOP, PEX13, CRACR2B, AKAP14, MINDY3,
OR51Q1, LMNTD1, TREM2, P2RX5, MAML2, FHL5, FKBP11, EBPL, TIMELESS, NOSTRIN, WASL, PDE3A, GRAMD1A, LOC100652824, DNAJC18, RASGEF1B, GPBAR1, YWHAQ, TSC22D4, ZNF90, NDUFA7, NUDT7, PLA2G12B, ING4, MAPT,
INSC, CHID1, PRPF38B, BHLHE23, MYOG, LSM10, FOSB, XIRP2, GPR160, DIAPH1, DMRTC1, TIMM10B, CD46, SAMD15, EPRS1, ANKRD6, LDLRAD3, NREP, RHEBL1, NAALAD2, MYO5A, TGFA, CSRP1, CSRP2, WFIKKN2,
FMO1, MASTL, MAML3, PLCD3, KDELR1, LYPD5, BSND, XG, ATP6V1C2, TUBA1A, SELENOH, NHERF2, NAGK, CD1B, ZBTB37, PBX1, RNF121, PPIP5K2, NEU4, SAMD3, SKA3, COMMD3, KLHL31, JSRP1, CNTN2,
HCK, APRT, MAGEA11, ATN1, HIKESHI, BAIAP3, CENPBD1P, FLJ20712, CREBZF, RNF207, PALMD, LIN54, ZC3H15, USP48, OSBP, KRT7, TSR1, ZNF346, MLST8, CPM, CFAP206, LRFN2, RCC1, ZNF777, PLEK2,
LGI1, LCA5L, ZNF197, PODNL1, CDH22, TENT5D, ATP8B3, KLHL38, WDR12, RNF215, PTCH2, FCGR2B, HECW1, GEMIN5, LEMD1, GHDC, ATXN2, FEM1C, LMO2, MIR4640, IBA57-DT, CCDC124, ZNF236, LRRC75B, DDHD1,
C5orf52, RWDD2B, GH1, GH2, CSH2, FNDC9, ADORA3, COL6A5, TMEM71, ZNF420, DUSP22, CMPK1, KYAT3, TMEM126A, NKX1-1, NKX1-2, GNPNAT1, FBXL8, TTC12, DHFR, TMEM150A, MIEN1, GCHFR, OR1Q1, OR4N4,
PLLP, KRT83, ST8SIA5, MAP10, SIL1, PAG1, CNTFR, PPDPFL, EIF2B4, CSF3, LARP1, PPP1R1B, SPATA19, RAB14, LUM, HAUS3, FAM114A2, ZNF746, C15orf32, LAGE3, C4BPB, MRPL47, CXXC5, TM2D3, NKD2,
RPL41, FAM216A, KIAA0232, RPL35, SLAIN2, PJA1, KAT6A, MELTF, FAM20A, PAFAH1B3, GRB10, SCUBE1, CA2, CAPN13, PROCA1, MRPL30, LMCD1, CTAGE1, ZNF827, IARS2, PRSS37, VAV1, MRPL10, TFG, OS9,
FOXQ1, NEURL1B, EXOSC3, CHCT1, ATG4A, PNPLA3, TMEM200B, SPZ1, GLG1, SLC25A12, COG1, BTBD8, LOC399716, CDH11, CNIH1, SRM, BPNT2, AP4S1, TRAM2, CHSY3, ALKBH4, TRANK1, ASNS, CYTIP, CEP95,
MYLK4, DDX53, TAF4, WNT7A, SPATA9, TAC1, ACOXL, ATP9A, FKBP2, NDUFAF3, MORN3, CRELD1, PSMD7, STPG3, CIP2A, TNFSF4, CDC25C, SMLR1, GALNT5, IL1RAPL1, RPS20, SENP8, ABHD3, ZNF579, PUSL1,
TMEM196, PGAP3, ZBTB45, ZSWIM9, KRTAP23-1, UGGT1, RINL, ATRIP, PSMD6, KDM1A, CCT6A, E2F4, RNF14, HSPA2, PAX9, NCOA3, PRDM2, WASHC3, SFRP5, ETF1, NOMO2, LMF2, DHFR2, DYNC1I1, PIK3CA,
GPR135, LRATD2, POMZP3, DTNB, C1QB, HMX2, MRPL54, MED1, NOMO3, RNF44, PCBD2, CDHR3, ARAP3, PXMP4, ANKRD34B, CD274, CYSTM1, PTH1R, WDR75, NTPCR, CANT1, MEIS3, KBTBD6, ESRP2, PLSCR2,
FBXO44, RRAGC, HSPA12A, ARHGEF37, CCDC47, FES, ATP1A1, TIMM17B, DIO2, UBR7, MCMBP, LOC102724054, STAMBP, TMEM123, RFNG, KCNA5, CCNT1, FAM3D, PPL, NKPD1, RASSF8, OR5T1, EDC3, TMEM176B, ZNF526,
MPP1, ZFP14, NDUFA2, OSTM1, STIM2, SNF8, ABHD14A, SLC19A4P, LDB2, MCEMP1, LINC02692, HEPN1, SMAD9, CD47, RIGI, ADIRF, ARL15, ADAT2, CCNG1, SORBS3, TMEM125, RAB44, SLK, CTNNA3, ZNF84,
LINC01555, EIF3L, RAB1A, ABCB8, ADRM1, CLHC1, COQ7, TMPRSS11E, ADA, SPAG16, VMA22, MT-ND3, PLEKHG4B, KCTD7, LAMP5, ZPR1, UBE2M, FKBP3, FOXN3, EREG, ARMCX2, SLC25A33, CIMAP1D, FAM20C, GPNMB,
MIR9-1HG, ZXDB, ZXDA, PLEKHD1, IL20, ITPKA, SLC39A8, AGK, ZSCAN22, ZBED8L, ZBED11, REXO2, UQCC3, SLC17A2, RSL24D1, SYAP1, PZP, ARL8A, SCN2B, EXTL2, OAT, ASIC2, TRO, ZNF586, SLC6A15,
GLRX2, RPS15, IFNAR1, CDH23, PITPNC1, GPR31, SPATS2L, ACSBG1, MYDGF, TMEM163, AASDH, USH1G, SLFN5, COBLL1, MRPL53, TIMP3, TMEM74, SLFN11, FJX1, SSR3, CLIP3, HDDC2, PRKAB2, NDUFV3, STEAP1,
SLC30A9, U2SURP, DRC11, OXCT1, EML4, DEAF1, SLC35D3, SLC35H1, PDPR, SLC26A4, FUNDC2, ZNF781, CHMP7, PAPOLG, SOX9, UMAD1, NXF5, TRIM44, FZD10, PMM1, XPO1, CYCS, SPIDR, BAP1, BORCS8-MEF2B,
GPR173, ACADL, SLC66A1LP, ZFAND1, CABP1, CLPSL2, TRIM23, PCNX2, PEBP4, CDH15, ATP5PO, ZNF513, TEKT5, UNC5B, SDHAF2, OTUD5, AQP11, GADD45GIP1, TRIR, SLC6A6, LIPI, ST6GALNAC6, BIK, CATSPERB, MGAT5B,
LZTS1, SMC1A, DDOST, MAOB, STX2, GRB7, EBAG9, AP3M2, NEBL, NAA15, CACNA2D3, NUDT19, EIF5A, ANKS6, DHRS7, RIMKLB, ANKRD30B, PLD1, ELOVL7, SDF2L1, MBOAT2, HDAC6, NPHP4, SP9, PCDHB7,
IL17RD, ZNF322, TMED2, NDUFA13, SENP2, EIF3C, NLRP13, TIGD3, EHF, IFT20, TMTC1, PLAT, MTNAP1, FAM9B, ZC3H14, CELF3, PROM2, RAB20, NEXN, GPR137C, CERKL, MUC16, KRT38, SH2D5, SLC41A1,
NDUFA5, RITA1, DSCC1, GUF1, KLK15, SLAMF9, NUP43, ELSPBP1, MRAS, FAM89B, SELENON, CTAGE6, LACTB2, ANXA5, DNA2, LRRN3, EFL1, GPX3, PCSK5, PTGR1, CEP15, HCRT, ATP8B4, RNF175, ACTN1,
LGMN, SYT17, NCKAP5L, RPP25L, SPCS2, SUMO3, TIPRL, MYNN, MRPS17, RGS17, RPS6KA3, RAB11FIP5, CCNYL1, UPF3B, SPDYC, ABCA13, UBASH3B, MYO3B, EPS8L2, OR2AE1, ROCK2, RLIG1, PDCD1LG2, CFAP90, CRISP2,
VMO1, GPALPP1, ZNF530, UQCC4, PLA2G4E, VNN1, SAMHD1, ACTMAP, EMSY, OXER1, MANSC1, ORAI3, P4HB, FOXRED2, RPRML, CRYBG1, MRS2, DTNA, ERMAP, AFF3, IL36R, CCDC117, TSC22D2, TAGAP, SEC61G,
ANAPC16, OTOF, SDK2, USP47, SYPL1, KEL, PACS1, MPPED2, RTP2, PIPOX, ZNF155, RAB21, KLHL36, CLEC18A, CLEC18C, PPP1R11, VHL, PLAC8, POU6F1, ATXN2L, AK7, PRKAA2, BRME1, HMCES, COX5A,
EMX1, CLIP1, PJVK, HAPLN4, BRWD3, MTHFD2L, APPL1, IKZF5, COL25A1, MPPE1, TRUB1, RPH3AL, CD44, B3GNT3, CTAGE15, NYAP2, CES5A, RPL26, PHF3, PPP1R16A, KIF14, ZNF143, ZNF37A, MDM4, MARS1,
RPS4Y1, RPS4X, TIMP1, CCDC160, PPARD, ALDH6A1, NFIB, TM9SF4, TENT4B, CHKA, TAS2R38, TM4SF5, ALOX15, CRYBG3, PSIP1, SNHG28, ZDHHC15, RFXANK, KLHL13, KLHL9, LRP5, BUB1B, EPYC, NSUN5, AP1G2,
TAF1D, DDX46, PRR25, EIF3CL, PARP8, GNPTG, RAB30, CHRM5, VDAC2, UTP25, ZNF615, PRRT3, SPCS1, UBR3, GNG12, RBMS2, KLHL3, AP1S1, NELFA, TOM1, ELF3, CYB561, PLD4, ANKRD34C, ZC3HC1,
POLR2A, GTF2H1, SIPA1L3, TPP1, GPR3, SLC6A8, ACAT1, POLD1, FAM78B, TRIM68, HDDC3, DMAC2L, KIAA1191, ZBTB20, TMEM266, CHPT1, EIF2S2, CRH, ANO10, PVRIG, LYG1, RNASE11, RNASE12, BBS4, S100A1,
HSPE1-MOB4, DEDD2, NAV1, TBC1D19, RAPGEF5, ILDR1, RGPD1, PDCD7, GALNT7, CRYM, CYP2R1, C7orf25, ID4, DMBT1, DDO, DOCK11, SARDH, IL1R1, C21orf140, GARIN5A, FIBP, TMEM26, MAGI1, UNC93A, ASXL3,
PWP2, SHISA6, FSTL5, THEM6, RANBP2, ITGA11, HEMK1, ATP5PD, MSRB3, SPRYD7, LRP10, OR2Z1, UTRN, EVPL, SRP19, MAGOHB, REL, FCHSD2, DMAC1, FFAR4, RFPL4AL1, RFPL4A, TRIM52, LSM6, C1orf94,
HBS1L, RPL26L1, PA2G4, INIP, MAGOH, TVP23C, TVP23B, KLHDC8A, USF3, MESD, CAPNS1, CYSLTR2, DLX6, PIK3IP1, SSR1, C2CD3, ASCL3, PROM1, NINL, C1orf116, PCYT1A, ABTB1, CPLANE1, DNAAF1, VAMP1,
TBC1D4, ALG9, NAPRT, SGSM3, PPM1K, DGCR8, SLC22A23, HDLBP, PTPA, GSDMD, PLEKHM1, ASCL4, CTSF, LYZ, PRRC1, HNRNPLL, BAG1, FOXD3, LRRC14B, SELENOT, TSTD1, SOWAHB, NFE2L2, ZRANB3, KCNMA1,
EEF1AKMT1, PPP1R10, HIBADH, BRIX1, TMEM255A, PNRC2, MCU, NDST3, POM121, ZNF569, AOC1, AIF1L, DSG4, GGN, ANP32E, LIMA1, OCLN, HSF1, MTFR2, CDC42BPG, ZNF830, IRX2, PLA2G5, ENPP4, CLDN7,
FDFT1, UFM1, DYM, HTR1F, TCP11L2, COL18A1, ARL6IP4, TMEM229B, OR4C3, TAFA3, NIPSNAP3B, SYT9, GLIS1, PLD2, MMACHC, SLC22A24, CMYA5, FCRL3

Low expression (1131):
CPN2, GATD1, HIP1, NEUROG2, ARC, RBM28, CCDC175, HPN, ADGRG5, CLXN, USP42, ZSCAN12, ANKS3, SEPTIN12, TRAPPC2, ARHGEF7, ZKSCAN3, ZKSCAN4, FICD, CNST, CDCA2, MSTN, USP5, AHSA1, MED12L,
GEN1, RNF157, MAGEB4, AHCTF1, WDR36, SMPD2, DENR, CEP76, OSTF1, CNOT10, EAF2, SMG8, PRELID1, NFRKB, ELOVL5, FIP1L1, EMC7, IL36A, RNASEH2B, MVD, OXTR, ARMC7, IL3RA, CRELD2, TYMS,
NRBF2, GPATCH4, ORC1, GPC3, HPSE2, TRIM56, ERAP1, IWS1, TEC, HNRNPR, CAD, LDB1, WDR33, VIRMA, EXOC8, PCDHB1, ATP10A, MAD1L1, MKX, ZNF462, RNF26, EIF4EBP2, PCDH7, PON2, ACVR1,
TRIM69, ROGDI, GPRC5A, SPOCK1, NAPG, JAZF1, API5, WHAMM, PIP5K1B, ELAC2, DIPK2B, GAREM1, ADAM15, DZIP1L, FOXN1, NR2C2, CCDC82, NECTIN1, DENND2C, SEC31B, CHMP1A, LELP1, CLCF1, TCEAL7, KRI1,
CBLB, TMEM184B, CYRIB, CGRRF1, ALDH4A1, NR1D1, DIPK1A, ITPA, PSKH2, LTBP4, RIPOR3, ESRP1, VSIG8, GPR50, RMND1, TSLIG3B, EOGT, AMZ2, ATL1, TAMALIN, C1orf50, CENPB, CTSB, SALL3, CREB3L1,
KLHL6, PLAGL2, UNC50, IPCEF1, CRADD, POU2AF2, PRICKLE4, RAE1, VPS13C, PANK2, ZFP42, TRIB2, LOC102724007, MTM1, ATP6V1A, ZNF397, SNAP29, SHROOM4, MPHOSPH8, C3orf38, ADCY8, PGF, ZNF343, FAM135B, ILDR2,
PPP1R13L, CAMSAP1, BLOC1S5, WDR83, LOC102725415, CABCOCO1, PSMD14, FLVCR2, S100A10, TPX2, MED15, TMEM45B, ZFP92, QSER1, GRPEL2, ERAP2, TSNAXIP1, EDC4, RAP1GDS1, CHMP4B, SHKBP1, NRCAM, DHX37, ERI3, MOCS3,
VBP1, TFRC, SMPD3, FGFR2, GPR180, STK3, GPSM1, CHRDL2, RGS10, CASP2, AGFG1, BPIFB6, PFDN4, MMP14, CTTNBP2NL, SNRPD3, RPL38, RBBP8, GM2A, SMARCA5, RGMA, DYRK4, SCIMP, BMX, TDRD7,
CDK16, PPP1R21, HDX, MAST1, UPF3A, COIL, NEO1, NCKIPSD, TUT7, FZD6, PLXDC1, FNDC11, POM121L2, LDHB, FSAF1, ZNF275, ARHGEF15, ANAPC4, MN1, SENP6, LRRC4B, HMGA1, ALDH16A1, ADAM22, MAP3K13,
ANXA2, ARL3, TSKU, CCNB2, GTF2F2, NRF1, PLPPR4, PGGT1B, ITGAV, UBAP1, MRPS7, RNF25, PNP, GPBP1, NUB1, KBTBD7, BACE1, NPVF, STXBP6, FKBP10, ZNF83, EDIL3, SUFU, CNKSR2, RPE,
RPEL1, CBX3, TSEN2, MRPL58, KRABD3, ZNF593, AGAP3, CCDC182, EXOG, EXOC3L2, THSD4, LRP5L, SYPL2, MBD3, ALS2, NCR3LG1, TTLL12, ARHGAP29, PKMYT1, ZNF711, TECPR2, TSPYL5, YBX1, SPAG17, MICAL2,
PPID, RANBP9, TTLL4, DMXL1, SF3A1, PPAN, CLDN22, CFAP418, PACC1, RAPGEF6, GATAD2A, CEBPG, THOC1, DNAJB7, ANKRD52, SDC3, KBTBD2, SRARP, COL6A2, BLOC1S1, ZNF157, MFF, GALNT2, RPA3, MGRN1,
TMPRSS4, RMI2, ZBTB4, LIPT2, FKBPL, BSCL2, SLC39A2, SLC4A1AP, PSMB4, TUBA1B, RNF167, SCP2, COA1, ZNF837, NCAPG, SMARCC1, LANCL1, ITCH, CFAP61, AMFR, PBK, ZNF770, PCP4, FOXK2, RUVBL1,
RELL1, DAPL1, LINGO2, FRRS1, RGS22, MAPKAP1, CARD11, ARHGEF17, TUBB2A, THNSL1, CAMK1, ZNF318, MTPAP, TPM4, ATP2B4, LINC03042, MVK, DSCR8, BCL7C, PTPRM, NKAIN1, CASP10, DUXA, HMGN5, ALDH3B1,
CLDND1, GATD3, C5orf47, CCDC134, USP40, TMEM131, SYNJ1, NAA80, AARSD1, CYB5B, DBX1, FHL2, FHOD3, TSNAX, LRRC46, POFUT4, ITGB4, KERA, OGA, GAPT, NADK, PARP11, PSMC2, MSL2, SLC25A21,
CHRNB3, PRR15L, ACIN1, DDX20, EPHA1, BMPR2, EMILIN3, GPR153, ATRN, GPR101, RTCB, ZBTB8B, ACAA1, METTL25B, ZNF274, NIFK, LIMK2, NR1H4, MYBL2, SPNS1, SLC29A2, GSK3A, RRP15, ARRDC4, MSRB2,
BLNK, ARL17B, ARL17A, FN3KRP, IQCE, AIDA, SGSM2, FMNL3, SLC25A11, APOE, MIR3064, KIFC1, CORO2B, CDK14, P2RY10, TPCN1, CLIC4, TBL3, ABCG1, ACOX1, SPATA12, FDPS, ME2, CRYBA2, SHANK2,
NCKAP1, MAGEE2, ELOVL6, C6orf89, TBC1D31, SNX33, CCDC18, SLC25A22, TEAD3, LRRC49, ITGBL1, SLITRK4, IL36RN, GALNT14, IL2, PIP5K1A, LAMB3, PMS1, ZNF366, UBAP2, ATP8B1, MYO1E, MORF4L2, MALRD1, FETUB,
SCAND3, LOC102724038, CIB2, DMP1, AP2M1, IGDCC4, CERT1, SRCAP, MEAK7, KPNB1, SLC9A9, GJB6, ZNF778, XPOT, SOAT2, THYN1, SH3BP1, RNF139, PSMA5, PPP2R5B, NALCN, ALKBH3, GASK1B, PJA2, CDHR1,
CCT6B, GREM2, LARP6, SACK1H, SAXO2, RAPGEF1, HAND2, SPHKAP, PES1, OPA1, ZFP30, OR13C3, TTBK2, UBE2D4, UBE2D2, UBE2D3, UBE2D1, SIRAL2, CCDC86, GDNF, SORCS1, PABPN1L, COMMD10, UBE2G2, GLI1,
BAMBI, ANXA4, B3GNT5, XPA, FXYD5, PRKD2, CAPZA2, POLD2, SPATA2, CCT2, ARL6IP6, MAS1L, SKP2, LPGAT1, OBP2A, BEGAIN, GINS1, DYNLT3, LIPC, HDHD3, SRSF5, NHLRC3, AJAP1, CCDC77, AGMO,
ZDHHC18, IL10, HNRNPA0, MYRF, MYOM3, C12orf75, DCAF13, TMSB15B, ASPA, SLC41A3, TOX, WDR62, PLCG2, CLRN2, KPNA4, IFT88, PCM1, ADAM9, AASDHPPT, BMI1, IPPK, TMED8, GNAI2, KIF3B, METTL1,
DNAJC14, RASD2, RSAD2, DAAM2, HOOK3, FCF1, ZNF79, RUFY2, F3, VPS8, PARP2, SLC16A12, BCL7B, KIAA1958, GATA6, MXRA8, TMEM62, DRC8, RSF1, NBEA, CFAP53, HEPACAM2, XKR4, PPP3CC, TRMU,
AFG3L2, WNT10A, ADSS2, KIF9, MORN5, C10orf95, SHLD1, LONP1, SLBP, ZNF546, GUCY1B1, PTHLH, ASH2L, NFKBIL1, GCLM, GPR158, ZC3H12D, MET, USP32, GRPEL1, ICA1L, SCD5, SHOC2, SAPCD2, GPC1,
ITPRIPL1, SETD2, TRERF1, TTC8, SNAPIN, FAM221B, NPHS1, CT83, BTG1, ADAM17, ZDHHC11B, ZDHHC11, NUP188, MPZL1, CALR, TIMM44, NOTCH1, TGFB1I1, PTCHD4, MTPN, ERLN, GRK2, WDR77, EXOC3L1, CRAMP1,
SECISBP2L, PYM1, SGSH, MICAL1, ANKRD12, SNX4, ZBTB21, BEX3, CDKL3, HLA-E, KTI12, SNX2, CXCL12, SIGLEC9, DTYMK, DDX19A, EIF3K, GARRE1, CLGN, PPP2CA, SYK, RGL2, REEP5, MGAT4C, DHRS12,
ZNF581, CEP192, SERPINF1, RTL9, ADAMTS5, MPL, NEUROD4, PSMF1, MBIP, C8orf33, RNF126, GLO1, TLN2, SNORA57, FRMD6, VSTM5, WDR3, TXN2, CDV3, GCK, UBQLN2, SIRT1, ADAM23, CDC7, HCFC2,
REXO1L1P, METTL27, ZNF350, CYB5D2, KDM6A, FTH1, FTMT, ANXA6, MGAT1, NADSYN1, SPMIP10, KCNRG, CETN3, LLGL1, ARID3A, GMNC, UBE2H, HJV, EIF2AK1, MAGED2, SCAF11, PPM1H, PTK2B, DNAH10, BAG2,
CHM, KIAA0319L, RETREG2, GJA1, ALDH7A1, INTU, MX2, PEA15, CDKN1C, CGREF1, SMCHD1, STARD6, KMT5C, CEP295NL, GJA10, PDIA5, RP2, UBXN1, PGRMC1, HSP90AB1, ASPHD1, EPHX2, PRICKLE3, LRRC7, APBA1,
NIT1, CDKL4, PGAM5, TMPO, STIP1, DLL3, ATP5IF1, TGFBR3, DUOXA1, NUP62CL, SCYL2, MIRLET7BHG, CACHD1, ARID4B, SPINK6, KCTD6, TBCB, ENTHD1, SETDB1, MAPRE3, ATP2B1, C2orf15, MTG2, WDR64, AGGF1,
HSP90B1, TTI1, GOLM1, ZNF358, PTGS1, NFATC2, SLC36A1, ACSL6, TNFSF15, COA7, CYP39A1, FAM81A, NEU1, C19orf18, KIF2A, SWT1, MAFB, LOC102723702, CAND2, SLC30A7, SETD7, IGFBP3, VPS35, VSIG2, UNC13B,
UAP1, RELB, TMPPE, ZNF333, OR2K2, PPP1R26, MIEF2, VDAC3, PHLDA3, SUPT16H, FAM167A-AS1, CD300LD-AS1, KAZALD1, RAI14, TACC3, ALKBH8, TLE2, STAT4, HAUS2, CCDC71, CDR2L, ARHGAP11A, ZNF554, CCDC83, TBK1,
IL4I1, ITPR3, PLA2G2A, ISLR, LPAR5, ENPEP, ZNF529, KCTD17, SASS6, MRC2, L3MBTL3, ZMAT2, TCOF1, THOP1, VRK1, AKR1C3, TSACC, MSL3, WNK1, MOSPD2, SAP30, ZNF576, GALNT18, METTL24, RSPO3,
SPMIP8, DCAF7, ELMO2, KMT2D, RASGEF1A, TBC1D1, WRAP53, CERS6, SLC16A1, TRIML1, CLCN7, TRMT13, SCN3B, TNN, ACLY, GJD2, DYNC2I1, AGAP4, AGAP9, AGAP11, ST3GAL2, GFRA2, UPK3B, MYC, CXorf38,
LRTOMT, LIMK1, PSMD4, STAT3, MBD1, CYBC1, SPEG, HS1BP3, SYNC, SEPTIN8, POLE3, OAS2, C1orf174, PAAF1, METAP1, DHX57, HDGFL3, C18orf54, WASF1, PCDHB15, PTGDS, CDK12, WNT9A, EPHA10, ZFP91,
VEGFD, WEE1, TNRC18, CSF1R, WDR86, LMBRD1, PRRG2, ZNF750, ZNF783, METTL15, PCOLCE, CA14, PDRG1, SLC71A2, SPART, MYLK3, SRRM5, GCSAM, KLK14, FAM167A, FTSJ3, RECQL, TBC1D2, SNRPD1, CCDC112,
RFC1, OAS1, ASB7, SF3B6, SRPK2, RRS1, ITM2B, BACE2, ZAR1L, H1-8, ZUP1, NECAP2, SRSF9, DIS3L2, PDC, TNFRSF9, MED21, TLR3, BNC2, AZI2, DNAJC19, MFSD12, SEMA4G, IGSF1, TRIM61,
FBXL13, CTBP1, GSTM2, TWF1, ADGRA3, CFAP157, RNF39, ZNF704, CLEC4E, SEMA4C, BRINP3, LYPD6B, EDARADD, NLRP14, HSCB, RIPK1, PPP4C, TERB1, ACVR2B, AOC2, GLOD5, PLCE1, SLC24A3, ZNF396, CYTH1,
CHD7, LMTK1, CLMP, NUDC, CEACAM16, IFT122, SEPTIN6, SEPTIN11, NTN4, PCDH10, FAM216B, ZNF490, ESF1, CAB39L, ADGRG3, ADPRM, GARS1, FNBP4, ACSF3, SLC27A6, ZNF674, TRMT1L, VN1R4, CILP2, CA11,
CDS2, JAML, MANEA, DOK1, NQO1, TIGD4, CD163L1, ARHGAP10, SLC27A2, GLCCI1, TERF2IP, PM20D2, MS4A8, LOC100996919, MGC39545, THAP7, MACROH2A1, H2AJ, H2AC25, H2AC13, H2AC7, H2AC11, H2AC1, H2AC6, H2AC18,
H2AC21, H2AC20, KSR2, ACBD4, MAGI3, IFT81, EPHB3, TEKT1, DNAJA2, FAM13B, CPSF7, ZNF44, LINC01545, LOC100507855, CCDC106, SPG11, LUZP2, HPGD, SMAD2, MRTO4, KDM6B, CRTAC1, ORC3, ACCS, DGUOK,
NOP2, ZNF550, SLC75A1, JRKL, RRM1, MAGEE1, C1orf141, PRPF4, ATP8A1, ABCC10, RNF7, TNFSF18, RAB22A, TSEN15, BCAM, VWA5A, ZNF30, LOC100506302, CYP2U1, AURKB, NAT8, CFL2, HYAL1, MCUB, ZC3H7B,
TEX2, SLCO5A1, PDCD10, CACNB1, PHYKPL, CD300E, SYT15, FRMD3, B9D1, HTR1E, PAXIP1, MRGPRE, IST1, DLST, KCND2, SPTBN4, PICALM, UGGT2, RRM2B, BROX, GLS2, CCDC85C, RASA2, CIAO2B, REDIC1,
POFUT3, EID2B, FUT6, FUT5, FUT3, CNOT4, ARFGEF2, SLC47A1, PPP3CA, RIC8A, PCDHB8, MITD1, LSM5, RHOBTB3, AZIN1, SLC25A17, ZSCAN32, SWAP70, POFUT1, RPF2, PTS, TEX13B, PLAU, MCRS1, PRM3,
POMK, NKAIN2, SAMD9, PNPLA1, TSHR, GSTK1, UNC13A, PRICKLE2, UBAC2, NQO2, LDAF1, ARHGAP39, PRDX4, SNRPD2, FCRL5, RALB, SLC9B1, DBNDD1, VPREB3, RGS6, ADGRE5, UBE2E1, UBE2E3, ZDHHC23, CRIP3,
RANBP1, PSMD8, NAT10, C2CD2L, ZNF654, CD200

Gene set: salivary gland
The glands of the oral cavity whose combined secretion constitutes the saliva. (BRENDA Tissue and Enzyme Source Ontology, BTO_0001203)
